Disease: immunodeficiency 14
Species: Rattus norvegicus
Database: Rat Genome Database disease ontology annotations
Description: A combined T cell and B cell immunodeficiency characterized by B- and T-cell abnormalities and onset of recurrent sinopulmonary and other infections in early childhood that has material basis in heterozygous activating mutation in the PIK3CD gene on chromosome 1p36.22.
Identifier: DOID:0111936
Synonyms: activated PI3K-delta syndrome; APDS; APDS (Activated PI3K-delta Syndrome); APD Syndrome; IMD14; p110-delta-activating mutation causing senescent T cells, lymphadenopathy, and immunodeficiency
Parent terms: is a autosomal dominant disease; is a combined T cell and B cell immunodeficiency
Evidence codes: ISO sequence orthology; ISS sequence or structural similarity

Genes annotated directly (3):
- Pik3cd (phosphatidylinositol-4,5-bisphosphate 3-kinase, catalytic subunit delta): ISO from OMIM; ISO from ClinVar PMID:16199547; ISS from MouseDO
- G6pd (glucose-6-phosphate dehydrogenase): ISO from ClinVar PMID:10734064
- Pik3r1 (phosphoinositide-3-kinase regulatory subunit 1): ISO from ClinVar PMID:10768093
